# maple syrup urine disease

Organism: Homo sapiens
Source: DISEASES (Jensen lab), knowledge channel; confidence from 1 to 5

An organic acidemia that is caused by a deficiency of decarboxylase leading to high concentrations of valine, leucine, isoleucine, and alloisoleucine in the blood, urine, and cerebrospinal fluid and characterized by an odor of maple syrup to the urine, vomiting, hypertonicity, severe mental retardation, seizures, and eventually death unless the condition is treated with dietary measures.

Genes annotated directly (5):
- BCKDHA (branched chain keto acid dehydrogenase E1 subunit alpha): confidence 5, MedlinePlus | confidence 4, UniProtKB-KW
- BCKDHB (branched chain keto acid dehydrogenase E1 subunit beta): confidence 5, MedlinePlus | confidence 4, UniProtKB-KW
- DBT (dihydrolipoamide branched chain transacylase E2): confidence 5, MedlinePlus | confidence 4, UniProtKB-KW
- DLD (dihydrolipoamide dehydrogenase): confidence 5, MedlinePlus
- PPM1K (protein phosphatase, Mg2+/Mn2+ dependent 1K): confidence 5, MedlinePlus

Identifier: DOID:9269
Synonyms: BCKD deficiency; branched chain alpha keto acid dehydrogenase deficiency; Branched Chain Ketoaciduria; Branched-Chain Ketoacidurias; Classical Maple Syrup Urine Disease; Classic Maple Syrup Urine Disease
Parent terms: is a organic acidemia; is a Metabolic Brain Diseases, Inborn; is a amino acid metabolic disorder
